Organism: Drosophila melanogaster
Source: FlyBase phenotype annotations (phenotypic class, or the anatomical structure affected)

Genes whose perturbation gives this phenotype (4):
- exd (extradenticle): exd<1> PMID:9832527
- odd (odd skipped): odd<hs.PS> PMID:9806933
- spen (split ends): spen<poc361> PMID:10556062
- Dfd (Deformed): Dfd<16> PMID:11139504

Phenotype: dental sclerite
Sclerite that helps root the mouth hooks into their epidermal pockets (Jurgens et al., 1986).
Identifier: FBbt:00001847
Synonyms: ectostomal sclerite
Parent terms: is a cuticular specialization; part of cephalopharyngeal skeleton
